# response to electrical stimulus involved in regulation of muscle adaptation (GO:0014878)

Organism: Mus musculus
Source: miEAA, GO Annotations indirect mature

microRNAs (3):
mmu-miR-384-3p, mmu-miR-3098-5p, mmu-miR-24-3p
